# SH3 domain

Organism: Saccharomyces cerevisiae
Source: YeastEnrichr library InterPro Domains 2019
Set type: genes whose proteins contain a domain or belong to a family

Genes (23):
- PEX13 (peroxin PEX13)
- BOI1 (Boi1p)
- LSB1 (Lsb1p)
- LSB3 (Lsb3p)
- BBC1 (Bbc1p)
- SHO1 (osmosensor SHO1)
- PIN3 (Pin3p)
- NBP2 (adaptor protein NBP2)
- BZZ1 (Bzz1p)
- BOI2 (Boi2p)
- SLA1 (cytoskeletal protein-binding protein SLA1)
- ABP1 (Abp1p)
- BEM1 (phosphatidylinositol-3-phosphate-binding protein BEM1)
- CYK3 (Cyk3p)
- CDC25 (Ras family guanine nucleotide exchange factor CDC25)
- YSC84 (Ysc84p)
- RVS167 (amphiphysin)
- FUS1 (Fus1p)
- BUD14 (protein phosphatase regulator BUD14)
- MYO3 (myosin 3)
- MYO5 (myosin 5)
- HOF1 (formin-binding protein HOF1)
- HSE1 (ESCRT-0 subunit protein HSE1)
